Organism: Saccharomyces cerevisiae S288C
Source: Saccharomyces Genome Database phenotype annotations

Genes whose perturbation gives this phenotype (1):
- YAK1 (serine/threonine protein kinase YAK1): null, classical genetics, levels of the slower-migrating, phosphorylated form are significantly reduced PMID:11134339

Phenotype: protein/peptide modification: decreased (ethanol)
Parent terms: is a protein/peptide modification: decreased
